Organism: Homo sapiens
Source: Probes & Drugs

Targets (14):
- CAWG_05553: cellular pActivity 5.18
- FBXO3 (F-box protein 3): biochemical pActivity 4.6
- FFP: biochemical pActivity 4.8
- HPGD (15-hydroxyprostaglandin dehydrogenase): biochemical pActivity 4.7
- HSP90AA1 (heat shock protein 90 alpha family class A member 1): biochemical pActivity 4.61
- HTT (huntingtin): biochemical pActivity 5.05
- KDM4E (lysine demethylase 4E): biochemical pActivity 4.85
- KMT2A (lysine methyltransferase 2A): biochemical pActivity 4.8
- L3MBTL1 (L3MBTL histone methyl-lysine binding protein 1): biochemical pActivity 4.5
- LMNA (lamin A/C): biochemical pActivity 4.6
- MAPT (microtubule associated protein tau): biochemical pActivity 4.97
- MEN1 (menin 1): biochemical pActivity 4.8
- PF3D7_1443900: biochemical pActivity 4.82
- RORC (RAR related orphan receptor C): biochemical pActivity 5.22

Compound: THP104c
